Phenotype: abnormal induced morbidity/mortality
Species: Mus musculus
Database: Mouse Genome Informatics, Mammalian Phenotype annotations of single-gene genotypes
Description: differences from the expected diseased state or death caused by an external intervention
Identifier: MP:0001657
Parent terms: is a mortality/aging
Child terms with annotated genes: abnormal xenobiotic induced morbidity/mortality (164); abnormal susceptibility to infection induced morbidity/mortality (266); abnormal susceptibility to colitis induced morbidity/mortality (24); abnormal susceptibility to induced morbidity/mortality (459); abnormal susceptibility to injury induced morbidity/mortality (13); abnormal susceptibility to aneurysm induced morbidity/mortality (2)
Further genes annotated only to more specific terms: 712

Genes whose perturbation gives this phenotype (6):
- C5ar2 (complement component 5a receptor 2): C5ar2<tm1Gdy>/C5ar2<tm1Gdy> PMID:19620784
- Mff (mitochondrial fission factor): Mff<Gt(AZ0438)Wtsi>/Mff<Gt(AZ0438)Wtsi> PMID:28288978
- Il2ra (interleukin 2 receptor, alpha chain): Il2ra<tm1Dw>/Il2ra<tm1Dw> PMID:12391195
- Agrp (agouti related neuropeptide): Agrp<tm2(HBEGF)Rpa>/Agrp<tm2(HBEGF)Rpa> PMID:16254186
- C3 (complement component 3): C3<tm1Crr>/C3<tm1Crr> PMID:19620784
- Chd7 (chromodomain helicase DNA binding protein 7): Chd7<Gt(S20-7E1)Sor>/Chd7<+> PMID:21875659
